Organism: Homo sapiens
Source: miEAA, miRWalk GO mature

microRNAs (71):
- hsa-let-7a-5p
- hsa-miR-1-3p
- hsa-miR-103a-3p
- hsa-miR-106a-5p
- hsa-miR-10a-5p
- hsa-miR-122-5p
- hsa-miR-1229-3p
- hsa-miR-124-3p
- hsa-miR-125b-5p
- hsa-miR-1301-3p
- hsa-miR-136-5p
- hsa-miR-143-3p
- hsa-miR-148a-3p
- hsa-miR-148b-3p
- hsa-miR-153-3p
- hsa-miR-155-5p
- hsa-miR-15a-5p
- hsa-miR-15b-5p
- hsa-miR-16-5p
- hsa-miR-17-5p
- hsa-miR-181a-5p
- hsa-miR-181b-5p
- hsa-miR-181c-5p
- hsa-miR-181d-5p
- hsa-miR-182-5p
- hsa-miR-192-5p
- hsa-miR-195-5p
- hsa-miR-196b-5p
- hsa-miR-197-3p
- hsa-miR-199a-3p
- hsa-miR-199a-5p
- hsa-miR-19a-3p
- hsa-miR-200b-3p
- hsa-miR-200c-3p
- hsa-miR-204-5p
- hsa-miR-20a-5p
- hsa-miR-21-5p
- hsa-miR-212-3p
- hsa-miR-215-5p
- hsa-miR-24-2-5p
- hsa-miR-26b-5p
- hsa-miR-296-3p
- hsa-miR-296-5p
- hsa-miR-29a-3p
- hsa-miR-29b-3p
- hsa-miR-29c-3p
- hsa-miR-320a-3p
- hsa-miR-320c
- hsa-miR-331-3p
- hsa-miR-335-5p
- hsa-miR-34a-5p
- hsa-miR-34b-3p
- hsa-miR-34b-5p
- hsa-miR-34c-5p
- hsa-miR-365a-3p
- hsa-miR-375-3p
- hsa-miR-425-3p
- hsa-miR-429
- hsa-miR-449a
- hsa-miR-451a
- hsa-miR-504-5p
- hsa-miR-615-3p
- hsa-miR-630
- hsa-miR-7-5p
- hsa-miR-744-5p
- hsa-miR-802
- hsa-miR-877-5p
- hsa-miR-92a-3p
- hsa-miR-92b-3p
- hsa-miR-93-3p
- hsa-miR-96-5p

microRNA set: GO0001662 behavioral fear response
